Organism: Homo sapiens
Source: MSigDB 2026.2.Hs, GO molecular function

Members (8):
INPP5A, INPP5B, INPP5D, INPP5J, INPP5K, OCRL, SYNJ1, SYNJ2

Gene set: GOMF_INOSITOL_1_3_4_5_TETRAKISPHOSPHATE_5_PHOSPHATASE_ACTIVITY
inositol-1,3,4,5-tetrakisphosphate 5-phosphatase activity
Exact source: GO:0052659
